MGI Mammalian Phenotype 2017
Organism: Mus musculus
Source: Enrichr
Each entry lists genes associated with a phenotype.

MP:0005250 Sertoli cell hypoplasia: Ar, Cnot7, Fshr, Slc4a2, Bcl2l2, Alk
MP:0005258 ocular hypertension: Gucy1a1, Col1a1, Bmp4, Lmx1b, Sh3pxd2b, Tdrd7, Prss56, Vav2
MP:0005261 aniridia: Mab21l1, Pax6, Tfap2a
MP:0005265 abnormal blood urea nitrogen level: Actn4, Mep1a, Fgf23
MP:0005267 abnormal olfactory cortex morphology: Reln, Sox1, Nr2e1, Atp1a2, Tbr1
MP:0005275 abnormal skin tensile strength: Ogn, Tnxb, Fbn1
MP:0005283 increased unsaturated fatty acid level: Neu4, Eci1, Mfsd2a, Ccar2
MP:0005285 decreased unsaturated fatty acid level: Dgat2, Mfsd2a, Fads2, Slc27a5
MP:0005288 abnormal oxygen consumption: Fto, Il6, Lep, Mc4r, Lepr, Ucp1, Ampd3, Ffar3
MP:0005310 abnormal salivary gland physiology: Slc5a8, Il4, Tfcp2l1, Clcn2
MP:0005313 absent adrenal gland: Nr5a1, Pomc, Wt1, Aire, Osr1, Mogs, Pbx1, Gli3
MP:0005314 absent thyroid gland: Pax8, Foxe1, Abca5, Nkx2-1, Pax3, Fgfr2
MP:0005315 absent pituitary gland: Nog, Nkx2-1, Otx2, Disp1
MP:0005324 ascites: Zeb1, Plvap, Angpt2, Trim37, Esr2, Foxn1, Dnm1l, Ivns1abp
MP:0005327 abnormal mesangial cell morphology: Pdgfrb, Wt1, Foxc2, Vegfa
MP:0005328 abnormal circulating creatinine level: Pkd1, Mep1a, Jak1
MP:0005335 abnormal gonadal fat pad morphology: Cebpa, CCL13, Lep, Pparg, Cidec, Lpin2, Klf3, Ppard
MP:0005336 abnormal inguinal fat pad morphology: Zeb1, Pcsk1, Retsat, Pparg, Fmo5, Sirt1, Lipa
MP:0005338 atherosclerotic lesions: Shc1, Mpo, Nos2, Rora, Tlr4, Ldlr
MP:0005339 increased susceptibility to atherosclerosis: Pon1, Pon3, Tnfsf4, Pon2, Klf15, Rora, Scarb1, Ldlr
MP:0005341 decreased susceptibility to atherosclerosis: Pla2g15, Shc1, Csf1, Tnfsf4, Hps4, Spp1, Olr1
MP:0005345 abnormal circulating corticosterone level: Tlr2, Npy6r, Crh, Avpr1a, Nr3c1, Serpina6
MP:0005351 decreased susceptibility to autoimmune disorder: Il4, Ltb4r1, Il13, Sell, Ifng, HLA-DQB1
MP:0005354 abnormal ilium morphology: Ifitm5, Sh3pxd2b, Slc35d1, Chst11, Sox9, Hoxd11, Dact1
MP:0005356 positive geotaxis: Jag1, Dst, Pitrm1, Ndufs4, Zfp106, Rnd3, Sod1, Foxp2
MP:0005357 novel environmental response-related retropulsion: Cdh23, Canx, Cplx2
MP:0005359 growth retardation of incisors: Ctnnb1, Fst, Rspo2, Runx2
MP:0005360 urolithiasis: Grhpr, Slc7a9, Slc3a1, Umod, Sptb, Agxt, Slc26a6
MP:0005366 variegated coat color: Oca2, a, Mitf, Mcoln3, Tyr
MP:0005382 craniofacial phenotype: Cecr2, Nxn, Dpf2, Scrib, Mmachc, Psph
MP:0005398 decreased susceptibility to fungal infection: Il34, Cxcr2, Aire, Lyst
MP:0005406 abnormal heart size: Pnmt, Gnas, Hoxa3, Ccr5
MP:0005412 vascular stenosis: Sgcb, Apoe, Apln
MP:0005415 intrahepatic cholestasis: Abcb4, Atxn2, Abcb11, Sik3
MP:0005430 absent fibula: Zbtb16, Smoc1, Fmn1, Nabp2, Rspo2, Pcsk5, Tbx3
MP:0005440 increased glycogen level: Lpin1, Agl, Gbe1, Fstl1, Dnajc15, Stk40, Slc37a4
MP:0005444 abnormal retinol metabolism: Ttr, Rbp1, Dhrs3, Adh7
MP:0005451 abnormal body composition: Scube3, Mstn, Samd4
MP:0005452 abnormal adipose tissue amount: Mfap2, Nos3, Lep, Pitx1, INS, Slc25a25
MP:0005462 abnormal mast cell differentiation: Ndst2, Pla2g4a, Pla2g3, Tpsab1, Il3, Stat5a
